Organism: Drosophila melanogaster
Source: FlyEnrichr library GO Biological Process 2018
Set type: genes annotated to a Gene Ontology biological process

Genes (13):
- CG14683 (uncharacterized protein)
- Nsun5 (Nop2/Sun-like domain containing protein 5)
- CG10909 (uncharacterized protein)
- mtTFB2 (mitochondrial transcription factor B2)
- l(2)10685 (lethal (2) 10685)
- CG11837 (uncharacterized protein)
- CG8545 (uncharacterized protein)
- mtTFB1 (Mitochondrial Transcription Factor B1)
- CG3527 (uncharacterized protein)
- Fib (Fibrillarin)
- Nopp140 (Nopp140)
- CG8939 (uncharacterized protein)
- CG7544 (uncharacterized protein)

Set: rRNA methylation (GO:0031167)
